# regulation of microtubule binding

Organism: Homo sapiens
Source: miEAA, miRPathDB GO Biological process mature

microRNAs (3):
hsa-miR-92a-1-5p, hsa-miR-4489, hsa-miR-17-3p
